# Tnf Receptor-Associated Periodic Fever Syndrome (Traps)

Organism: Homo sapiens
Source: Harmonizome dataset DisGeNET Gene-Disease Associations
Set type: disease
Association: gene-disease associations curated from genetic association studies
Measurement: genetic association by data aggregation from genome-wide association and other genetic association studies

Genes (86):
FCGR3B, NCKIPSD, FAS, GORASP1, THBD, TNFRSF1B, GRAP2, DOCK11, ROS1, MSC, IL10, RHD, PRKCA, IL1A, MVK, PIK3CD, PIK3CB, DNLZ, TNF, CRP, PIK3CG, CASP3, TIMP4, CCL2, IL1RN,
GPT, SYT1, CGB5, CRK, FST, IL1B, CUX1, AHI1, CYP17A1, RELA, AKT1, CCL4, ADIPOQ, AHSA1, IRF7, CCL5, SIGLEC7, POLDIP2, FCGR3A, MEFV, CGB3, RNF19A, CD14, APOA5, CAPS,
CGB8, PROC, TLR4, AIMP2, CGA, KHSRP, WNK1, PPARG, EPHA3, TCF3, IL6, NLRP3, XBP1, NLRP12, IL2RB, NOD2, TRAF6, PC, VEGFA, HCLS1, PSIP1, MAP2K1, NOS3, CXCL8, MAPK14,
RETN, MAPK1, TLR2, ATP7B, EBI3, HFM1, TLR9, IL18R1, PIK3CA, CSF2, TNFRSF1A

Link: https://www.disgenet.org/browser/0/1/0/C1275126
